microRNA set: positive regulation of voltage-gated potassium channel activity (GO:1903818)
Species: Homo sapiens
Database: miEAA, GO Annotations indirect mature

microRNAs (89):
- hsa-miR-548b-5p
- hsa-miR-521
- hsa-miR-548ac
- hsa-miR-548z
- hsa-miR-6781-3p
- hsa-miR-129-5p
- hsa-miR-548ab
- hsa-miR-4676-5p
- hsa-miR-767-5p
- hsa-miR-942-5p
- hsa-miR-1228-3p
- hsa-miR-548ay-3p
- hsa-miR-559
- hsa-miR-548d-5p
- hsa-miR-548am-5p
- hsa-miR-6728-5p
- hsa-miR-548y
- hsa-miR-1825
- hsa-miR-190a-3p
- hsa-miR-4786-3p
- hsa-miR-4714-3p
- hsa-miR-548as-5p
- hsa-miR-6867-3p
- hsa-miR-575
- hsa-miR-5006-3p
- hsa-miR-548h-5p
- hsa-miR-548x-5p
- hsa-miR-548g-5p
- hsa-miR-548at-3p
- hsa-miR-548h-3p
- hsa-miR-5197-5p
- hsa-miR-5003-3p
- hsa-miR-1290
- hsa-miR-4755-5p
- hsa-miR-4251
- hsa-miR-548ak
- hsa-miR-548f-5p
- hsa-miR-769-3p
- hsa-miR-548bb-3p
- hsa-miR-548ad-5p
- hsa-miR-548i
- hsa-miR-507
- hsa-miR-4713-5p
- hsa-miR-548ap-5p
- hsa-miR-548c-5p
- hsa-miR-450b-5p
- hsa-miR-548n
- hsa-miR-6770-5p
- hsa-miR-548w
- hsa-miR-6793-3p
- hsa-miR-548j-5p
- hsa-miR-500a-3p
- hsa-miR-6832-3p
- hsa-miR-548aj-5p
- hsa-miR-8485
- hsa-miR-361-3p
- hsa-miR-623
- hsa-miR-4480
- hsa-miR-6858-3p
- hsa-miR-548ae-5p
- hsa-miR-4774-3p
- hsa-miR-548d-3p
- hsa-miR-548au-5p
- hsa-miR-3680-3p
- hsa-miR-1253
- hsa-miR-211-5p
- hsa-miR-548bb-5p
- hsa-miR-6885-3p
- hsa-miR-204-5p
- hsa-miR-6836-3p
- hsa-miR-4470
- hsa-miR-548ay-5p
- hsa-miR-548o-5p
- hsa-miR-5011-5p
- hsa-miR-557
- hsa-miR-6513-5p
- hsa-miR-329-3p
- hsa-miR-450b-3p
- hsa-miR-3194-5p
- hsa-miR-5089-5p
- hsa-miR-548ar-5p
- hsa-miR-3152-5p
- hsa-miR-6786-3p
- hsa-miR-362-3p
- hsa-miR-2682-3p
- hsa-miR-548aq-5p
- hsa-miR-4275
- hsa-miR-548a-5p
- hsa-miR-629-3p
